Organism: Homo sapiens
Source: Harmonizome dataset HMDB Metabolites of Enzymes
Set type: metabolite
Association: protein-metabolite associations by manual literature curation
Measurement: association by literature curation

Genes (59):
- ABCA7 (ATP binding cassette subfamily A member 7)
- ACER1 (alkaline ceramidase 1)
- ACER2 (alkaline ceramidase 2)
- ASAH1 (N-acylsphingosine amidohydrolase 1)
- ASAH2 (N-acylsphingosine amidohydrolase 2)
- ASAH2B (N-acylsphingosine amidohydrolase 2B)
- B3GALT5 (beta-1,3-galactosyltransferase 5)
- B3GNT5 (UDP-GlcNAc:betaGal beta-1,3-N-acetylglucosaminyltransferase 5)
- CD1A (CD1a molecule)
- CD1B (CD1b molecule)
- CD1C (CD1c molecule)
- CD1D (CD1d molecule)
- CD1E (CD1e molecule)
- CERS1 (ceramide synthase 1)
- CERS5 (ceramide synthase 5)
- CERT1 (ceramide transporter 1)
- CPTP (ceramide-1-phosphate transfer protein)
- ENPP7 (ectonucleotide pyrophosphatase/phosphodiesterase 7)
- GAL3ST1 (galactose-3-O-sulfotransferase 1)
- GALC (galactosylceramidase)
- GBA1 (glucosylceramidase beta 1)
- GBA2 (glucosylceramidase beta 2)
- GBGT1 (globoside alpha-1,3-N-acetylgalactosaminyltransferase 1 (FORS blood group))
- GLA (galactosidase alpha)
- GLTP (glycolipid transfer protein)
- GLTPD2 (glycolipid transfer protein domain containing 2)
- GM2A (ganglioside GM2 activator)
- GPAA1 (glycosylphosphatidylinositol anchor attachment 1)
- KLRB1 (killer cell lectin like receptor B1)
- LBP (lipopolysaccharide binding protein)
- NPC2 (NPC intracellular cholesterol transporter 2)
- PIGA (phosphatidylinositol glycan anchor biosynthesis class A)
- PIGB (phosphatidylinositol glycan anchor biosynthesis class B)
- PIGC (phosphatidylinositol glycan anchor biosynthesis class C)
- PIGF (phosphatidylinositol glycan anchor biosynthesis class F)
- PIGG (phosphatidylinositol glycan anchor biosynthesis class G (EMM blood group))
- PIGH (phosphatidylinositol glycan anchor biosynthesis class H)
- PIGK (phosphatidylinositol glycan anchor biosynthesis class K)
- PIGL (phosphatidylinositol glycan anchor biosynthesis class L)
- PIGM (phosphatidylinositol glycan anchor biosynthesis class M)
- PIGN (phosphatidylinositol glycan anchor biosynthesis class N)
- PIGO (phosphatidylinositol glycan anchor biosynthesis class O)
- PIGP (phosphatidylinositol glycan anchor biosynthesis class P)
- PIGQ (phosphatidylinositol glycan anchor biosynthesis class Q)
- PIGS (phosphatidylinositol glycan anchor biosynthesis class S)
- PIGT (phosphatidylinositol glycan anchor biosynthesis class T)
- PIGU (phosphatidylinositol glycan anchor biosynthesis class U)
- PIGV (phosphatidylinositol glycan anchor biosynthesis class V)
- PIGW (phosphatidylinositol glycan anchor biosynthesis class W)
- PIGX (phosphatidylinositol glycan anchor biosynthesis class X)
- PIGY (phosphatidylinositol glycan anchor biosynthesis class Y)
- PIGZ (phosphatidylinositol glycan anchor biosynthesis class Z (Gwada blood group))
- PLEKHA8 (pleckstrin homology domain containing A8)
- PLEKHA8P1 (pleckstrin homology domain containing A8 pseudogene 1)
- SMPD1 (sphingomyelin phosphodiesterase 1)
- SMPD2 (sphingomyelin phosphodiesterase 2)
- SMPD3 (sphingomyelin phosphodiesterase 3)
- SMPD4 (sphingomyelin phosphodiesterase 4)
- UGCG (UDP-glucose ceramide glucosyltransferase)

Gene list: Galabiosylceramide (d18:1/24:0)
Link: http://www.hmdb.ca/metabolites/HMDB04840
